# Tuberculosis

Organism: Homo sapiens
Source: Harmonizome dataset DisGeNET Gene-Disease Associations
Set type: disease
Association: gene-disease associations curated from genetic association studies
Measurement: genetic association by data aggregation from genome-wide association and other genetic association studies

A primary bacterial infectious disease that is located_in lungs, located_in lymph nodes, located_in pericardium, located_in brain, located_in pleura or located_in gastrointestinal tract, has_material_basis_in Mycobacterium tuberculosis, which is transmitted_by droplets released into the air when an infected person coughs or sneezes. (Human Disease Ontology, DOID_399)

Genes (1258):
HILPDA, AKR1B1, BCL2L11, CLDN11, ARHGEF2, HSD17B8, SERPINB9, CFD, IL27RA, TGFBR1, HTRA1, CLEC6A, SMR3B, ATP4A, UMOD, PLAUR, MMP7, MBP, SMIM10L2A, SETD2, IL5RA, MOG, MNAT1, PNP, ABCG2,
LTA, CISH, PIWIL1, SLC9A6, CES1, MAP3K7CL, SNCA, ESX1, PTPRC, LBR, CD14, AMACR, MUC2, SPAG11B, ADAM22, SPAG11A, PAWR, CEL, IL4, IL15, CD1A, PROCR, ATM, UBL5, GP2,
IL22, RGS6, INHA, FLNB, DHFR, PRKAB1, TNFRSF1B, OR10A4, PRKCA, IL13RA2, TPI1, NEDD4, TLR8, ANXA2, ESR1, CAP1, PLG, CILK1, STAT3, ABCB6, TM7SF2, ADGRV1, PPP1R1A, FBN2, SETMAR,
BCL2A1, H4C9, AGRP, CA12, FASN, VIM, BTNL2, DUOX1, VSX1, FPR1, CCL20, GLO1, MICB, DUSP14, MMP10, CCNY, INTS4, PLA2G2A, MARCHF1, ALPI, YY1, GAPDH, ORM1, CCL4L2, LPAR2,
CIB1, MDP1, SETX, RETN, CD36, LCN2, TFPI, PNN, CCL19, CD247, VPS33B, HACD1, DEFB103B, BATF2, PPM1A, GAB1, TOP2A, BMP4, TBCA, CYP2B6, EDN1, MTG1, POLDIP2, ZNF630, HSPA5,
ACAD8, PPIA, PRPH2, LGALS9, H4C13, NOD2, PTK2B, GSTP1, MBL2, METAP1, SLC34A1, TRIM22, CD80, CABIN1, WASF2, NRTN, RGS12, HLA-E, FHIT, CMPK1, DUT, PDE8A, KLRK1, HLA-DRB3, SLC40A1,
CSF2, EDNRB, TWIST1, LRRC4, VDR, SPATA2, TSPO, ALDH5A1, HSPA4, ISG20, MSI1, CDKN1B, MPG, TCOF1, SLCO6A1, FTO, TXNRD1, NLRP3, IL2RB, TMEM72, BRCA2, MT1A, DAP, SELL, CXCL12,
KLRC4-KLRK1, TLR2, LRRK2, SIRT1, KLK1, CD40LG, DUOX2, TRPV5, MATN3, BRCA1, SRL, CRYGC, WNK1, ANO9, TSC2, ELF3, DEFB4A, HLA-DPB1, HSD17B6, ITGB1, TPPP, GK, FASLG, KIDINS220, CCR7,
SHOC1, SLC22A4, KLHDC2, IL26, NLRP12, TMED2, CYP1A1, CD1B, FOXO3, HPD, MIP, H4C11, MORN2, NLRC4, CD69, IL3RA, SLC39A2, H4C14, TLR1, BCL2L10, PCNA, CD244, HACL2, C5AR1, H4C16,
GLI2, P2RX3, SLC7A1, RIPK1, OAS3, P2RX5, IL19, ICAM1, PTX3, HLA-A, RENBP, SLCO1B1, GRIK1, GZMB, MASP1, FCN2, CYP2R1, TOX, ENO1, CRK, KCNA4, FAM76B, SQSTM1, GAB2, CCR4,
PLAAT4, HIF1A, CMPK2, MVP, PSEN1, P2RY2, NXF1, CSRP3, PYHIN1, THEMIS, CXCR1, ARSA, NTRK1, LOC101929726, TIMP2, TNFSF13, ADRA1D, PIWIL4, GRAP2, MASP2, SMS, P2RX2, MYBBP1A, KLRF1, TLR9,
USP6, UGT1A1, MBTPS1, GEMIN4, SLC10A1, IFITM3, CD40, LCN1, MMP12, ASL, HLA-DPA1, MAGT1, CD8A, LOC102723407, RBKS, RASA1, ALAD, TENT5A, SLC7A5, RPL17-C18orf32, ACP1, KLF5, HPSE, HP, IL10RA,
MARS1, PIK3CG, ACR, ITGAX, HGF, INSRR, ASRGL1, RAB33A, DRAM2, IL9, P2RX1, GORASP1, MAGEC2, IFNA17, KIR2DL3, PADI4, BECN1, RNASEH1, ASAP1, SDS, POTEM, DECR1, CXCL9, ZXDC, IL6R,
IL18BP, MUC5AC, MARK2, UBE3A, RELA, SEC14L3, DMTN, UPRT, F2, WASF1, CASP4, PRDX5, NLN, CXCR5, MYDGF, CD47, CX3CL1, ARMH1, PPARG, CXCR4, LYZ, RBM45, TGFB1, IFNL1, ALB,
SERPINA1, ACSBG2, TGFA, TNFRSF8, HSPD1, BRD4, NPPA, FCGR1A, TOLLIP, ANP32B, MBD2, MRGPRF, ITGA2B, DEFB4B, SLC25A3, CDK16, MAFK, TRAF6, MYD88, DCTN4, CD68, DARS2, CALM3, ROBO3, SLC1A1,
CALCA, ATG5, BRD2, PFKM, REL, AQP4, HLA-DQB2, GC, SLC11A1, TRIM16, TRIM4, AGBL2, P2RX7, H2BC1, SLC14A2, NHERF1, IL12A, CASP9, CTSK, TRAT1, GPT, NDUFS3, C2CD2, LBP, CASP1,
SH2D1A, ITGA1, IL17B, SLAMF1, DLL1, RUNX1, GRB2, GSTK1, ATP12A, TNF, S100A12, CDK9, P2RX4, FDXR, H4C8, NRG3, NQO1, RPE65, PRKCB, RNASE7, DNMT3B, IRF1, AHSA1, FCGR2C, CD38,
UPP1, NME1, CTNND1, MARCKSL1, ABCB11, EHHADH, CR2, SMG1, UTS2R, CDH1, MC3R, RHBDL2, STAT1, TERT, CHGB, ADH4, CD274, RIPK2, SEMA4A, NR3C1, IL17RA, CCL1, CD9, CBLIF, TBC1D9,
GATA3, LILRB2, USO1, SFTPA2, ITPA, TYMS, RBFOX2, DMD, IFNG, GH1, PPIG, SMURF1, TNFSF8, CFP, FGFBP1, IL18, CD209, BAAT, PLAAT1, HLCS, SYT1, IL1A, IDO1, FCGR2B, RNF112,
TMED9, MUC1, GLA, GIT2, PHB2, PRL, CHP1, NFKB1, WNT3, TNFSF11, C5AR2, OAS1, SELENBP1, KAT2B, GEM, ZNRD2, H4C5, CD1C, DEFB1, ATG16L1, SMIM10L2B, ALPP, HSPA1L, SESN2, IFT122,
ALDH1A2, CCL22, IFI27, IL4R, KLF4, SARS1, THY1, CXCR3, OPN4, GLS, STAT4, SOST, TGS1, CCR1, PRKN, KHDRBS1, PROC, NRG1, KLK12, EPHB2, CCL3L1, BMS1, PSMB9, ATG10, RMC1,
NUP62, IL27, APEH, CEP290, EBI3, ANXA5, CXCL2, MFAP1, TNFSF13B, FCGR3A, IL2, HDAC11, F3, EPX, TST, IL7, HSPG2, CORO1A, POU2F1, KIR3DL1, HSD11B1, HLA-DQB1, LIN9, ARID1B, FOXP1,
TIRAP, REG1A, DYNC1H1, SDHD, OPTN, HLA-C, PTPN6, SFTPA1, DES, ERF, TICAM2, ZNF410, COLEC11, SOCS3, NKRF, PTBP2, PSMD7, SEPTIN9, CYP2C19, TIMELESS, IFNAR1, AHCY, C4BPB, CXCL10, CTNNB1,
SPP1, SCG2, FANCD2, PRKAA2, SFRP1, KLF2, CTLA4, IL37, CASP8, CLEC4D, ADAMTS4, MLKL, TGFBR2, SAT1, PACRG, STN1, PBK, NT5E, AGMO, CYP7A1, IL12RB2, MMP13, FOXP3, SUCLA2, IL7R,
CALR, ARSB, ULK1, FCGR3B, GSR, TMED7-TICAM2, IL1RN, BCS1L, GBP5, NHS, STING1, FCGR2A, CEBPA, ATG3, SNRNP70, IRGM, CYP27B1, BST1, SLC22A5, NOS2, DUSP3, SLC52A2, CHRM3, MMP8, CTSW,
HMOX1, CASP3, PLA2G10, MAL, LY96, IFNAR2, GZMA, KIF3A, DUSP5, CDX2, CGAS, CFH, CAT, TF, CR1, BTLA, NRSN1, KIR2DS3, PC, PRRT2, ESD, ARAF, TOR1B, ARHGEF5, ACOT7,
PRPF40A, ACTG2, SIL1, IL12RB1, C1orf52, FPGS, TIMM23, AGTR2, CCN6, GRIK3, ELANE, DMRT1, ZNF208, HSPA14, RAB20, CYBA, IL1R2, CD180, TTR, HNRNPA1, ADAM11, ADK, RNF19A, NR1I2, PSMB8,
H4C4, TIMP1, GSTM1, LAMC2, ZYX, GALNS, CTSG, HNF1B, DTYMK, CALM2, LEP, TMPRSS11D, CD3E, GNA12, NOCT, RORC, IFNL3, CNR2, PIK3CD, TLR4, HDAC6, HIP1, TNC, CD48, LDHC,
SP110, CASR, SIT1, DHX9, SARDH, SELE, SYNM, TNFRSF1A, TNFRSF18, RTEL1, SLC27A5, HTR1B, NCAM1, SRSF1, DEFB104B, PPBP, EMP2, ACE, PRG4, SLC2A1, IRF6, GABRQ, ADAMTS3, IFNGR1, CRYZ,
LIPE, WDHD1, MRC1, CLEC7A, LRP1, IFNA1, CREB1, SLC7A2, FANCC, KCNMA1, IL12B, POSTN, LTA4H, APCS, CYRIB, RBCK1, SEPTIN1, AGA, PARP9, FTH1, CHMP2B, CXCL11, CTNNBL1, B3GAT1, IL23R,
ENO2, CD44, SLC2A3, PSMD9, TAP1, SPEN, LARS1, CPOX, FUT2, IL18R1, NLRC3, CARD8, CYP51A1, PSME1, CLEC4E, TSC1, TLK1, PPP2CA, EBNA1BP2, TLR6, S100A6, HAVCR2, P2RX6, MAPK14, MSR1,
NOTCH4, SIGLEC1, SUGCT, OASL, MMP1, RPSA, DEFB103A, ITIH4, H4C12, ADIPOQ, PAGR1, ENPEP, RHOF, FMO2, MSC, URI1, MMP14, CALM1, TAT, HCN1, H4C1, ATP6AP1, LAG3, TBC1D1, SLC39A6,
ABCA4, VPS51, FGFBP2, HDAC1, SGSM3, TRD, CDK15, RPL17, NOX4, MARCO, CCR5, SIRT2, LY75-CD302, MAS1, TLR10, ADRB2, SORBS1, SEMA6A, MAPK1, ENTPD1, GLUL, VPS13D, HSP90AA1, DICER1, XCL1,
RIGI, CCL8, RAB27A, F2R, VTCN1, KMT5A, PRTN3, PRPF31, HPGDS, CAVIN2, HLA-DRB5, AGT, IL2RA, FCN3, IRF5, SOCS2, RTL1, GCNT2, CD79A, WNT5A, SELP, MAFB, KIR2DS2, SMG7, NOG,
PTPN22, CXCL8, NFKBIL1, ZBTB7B, AHR, CD82, DPAGT1, CARD11, PPID, UGT2B7, SLC39A8, FSTL1, ADA, SYK, F9, SAA1, ACTG1, RBP4, HMGB1, INO80B, PENK, BCL2, AKT1, DLD, BACH1,
LRSAM1, CSE1L, CEBPB, CDH13, DYNC2H1, PIK3CA, AIMP2, GLI3, CLEC9A, MOV10L1, LYPD4, ASPG, LAMP3, IL10, CYP4F3, NFKBIA, CRP, SALL1, SARS2, RICTOR, MMP9, CAMP, BBS9, MAPK8, RAF1,
VCAM1, ALOX5, CBR4, CXCR2, CXCL13, RPS4X, NDUFS4, KCNA5, NEBL, CDK5R1, P2RY1, CYP3A5, TNFRSF9, ALOX15, MMP3, GSTZ1, TPP1, AGER, NBN, KDM5D, ATP2C1, TCIRG1, H4C2, EEF1A1, CDA,
TMSB15B, CFLAR, LSAMP, PDE6B, CARD9, DARS1, TP53, PRDX2, TSPAN32, CSF3, HPX, SMPD2, ABCB1, ALDH2, MOK, IL17F, CTSZ, SDC1, CD19, IFNA2, BAG6, FOXP2, CCNT1, SPN, ATG4C,
NDUFAB1, IL32, CCR2, SRPX, HSP90B1, FASTK, NTM, FOXO1, HAMP, SMPD1, CTDSP1, NMI, ICAM3, KIR2DS1, MAP3K7, AKAP13, TREM1, CD81, FAS, MSX2, MEN1, INTS13, GSTT1, CD55, SCARF1,
KIR3DL2, CHCHD6, GAST, MCCC1, PDCD1, CFC1, IRGC, SLC17A5, SMUG1, TXN, MTOR, NT5C3A, C1QTNF4, LGALS3, IFI16, SIGLEC14, TBATA, HRC, HLA-B, CYP3A4, CYP2E1, FHL5, IL1R1, KLRB1, PGM1,
PTPRB, TSLIG1, MARCHF5, PRKCD, DSPP, NR2C2, KLRC2, TJP2, HSPE1, HPRT1, SOCS5, MOXD1, INS, IL21, PTGS2, IL6, GMPS, ACTBL2, BCAR1, PRF1, ZNF469, IL1B, TRMT5, CD53, ARG1,
GOT1, CRAT, ICOS, DCTN3, PMP22, AHI1, CCL4, TMED7, IRAK3, POTEF, IRF3, LAMB3, ADAM9, GDF15, NRP1, SLC39A1, ART1, IL17D, CYBB, PTH, SLC22A1, SIGIRR, MT1E, TRPV6, LPA,
H4C3, TMSB15A, AIM2, TAP2, ARTN, PTP4A3, DPP4, THBS4, BANF2, KIR2DL1, PRKACG, IRAK1, S1PR2, ALOX12, NCAPG2, TLR7, GUSB, IL21R, UROD, IL33, OPRM1, NAT2, CD163, MMUT, APRT,
IL31, CLYBL, PTGER2, RABEPK, PIK3CB, SLC30A1, TBX21, CCR6, IL20, MAP3K14, THBD, RPS7, NR4A3, MSTN, VKORC1, C3, NCR1, RNF34, PPIF, SFXN1, MMP2, KDM6B, VEGFA, CMAS, AMBP,
KIR2DL2, PRKAA1, TRIT1, SPTAN1, KLHL2, CHAMP1, MUC16, ICAM4, ATP2A2, FBL, CCL15, IMPDH2, CCL2, TEK, HAVCR1, SLC2A13, MICA, FGFR3, TYK2, MFN2, PDCD1LG2, H4C15, CCL5, TBK1, FAT1,
PIP, EGFR, SMARCAD1, NCKIPSD, SERPINB6, ACACA, CDKN2D, SERPINA3, LANCL1, SEC14L1, CCL3, IFNA13, CDKN2A, GFAP, BATF, ELK3, XPR1, DBP, IRF8, EXTL3, NSMAF, FN1, IL23A, VPS33A, LAMP1,
MPO, GALE, GDE1, IL17A, EBPL, SIRT6, IRAK4, MR1, EREG, NLRP11, DEFB104A, PKP3, RPGR, TRIM63, TNNI3, CHAF1A, LILRB1, PMPCA, SRSF3, SEC14L2, SERPINE1, ABCC1, MIF, EMC3, LARS2,
IL24, SLN, ANGPT2, STS, HLA-DQA1, ISG15, POMC, MARCHF7, RPS12, UMPS, JAK2, NT5C2, CYP2C9, CD86, IAPP, APC, H4C6, KLRG1, CD83, RIPK3, CHIT1, HLA-DRA, MEFV, CCL4L1, ANGPT1,
ARNT, KCNK3, GIT1, MCL1, P4HB, HCST, IL13, SAA2, ATF3, SOAT1, SOCS1, MT-CO2, DCTN6, SERPINC1, LTB, CAMKMT, DST, SFTPD, LNPEP, GNLY, OXSM, TUB, EMB, IARS1, NRP2,
CLEC4C, PHGDH, MLYCD, LY75, AGO2, SLC6A3, GTF2H1, CAD, RORA, IRF7, PTBP1, HLA-DRB1, PTPRA, IL5, VDAC1, SLC11A2, ATAD1, TP63, CD27, ZNF592, CLEC4M, NCF2, ANXA1, ACTB, NFE2L2,
NAF1, ADSL, LOC102724971, IFNGR2, CD28, KRIT1, TGM6, IFNB1

Link: https://www.disgenet.org/browser/0/1/0/C0679362
